Organism: Homo sapiens
Source: Harmonizome dataset HMDB Metabolites of Enzymes
Set type: metabolite
Association: protein-metabolite associations by manual literature curation
Measurement: association by literature curation

Genes (18):
GUSB, UGT1A1, UGT1A10, UGT1A3, UGT1A4, UGT1A5, UGT1A6, UGT1A7, UGT1A8, UGT1A9, UGT2A1, UGT2A3, UGT2B11, UGT2B15, UGT2B17, UGT2B28, UGT2B4, UGT2B7

Gene set: 16-alpha,17-beta-estriol 17-beta-D-glucuronide
A steroid saponin that has formula C24H31O9. (Chemical Entities of Biological Interest Ontology, CHEBI_772)
Link: http://www.hmdb.ca/metabolites/HMDB10354
